Organism: Homo sapiens
Source: Enrichr library GO Biological Process 2026
Set type: genes annotated to a Gene Ontology biological process
Resource: http://www.geneontology.org/

Genes (301):
ABCA12, ACD, ADAR, AKIRIN2, AKTIP, ANKLE1, AP2A1, AP3B1, AP3D1, AP4M1, APBA1, APPBP2, APPL1, APPL2, ARCN1, ARF1, ARF3, ARF4, ARF5, ARF6, ARFGAP3, ARFIP1, ARFIP2, ARFRP1, ARHGEF2,
ARL1, ARL11, ARL14, ARL17A, ARL4A, ARL4C, ARL4D, ARL5A, ARL5B, ARL5C, ARL6, ASF1A, ASF1B, ASPSCR1, ATP6AP1, BAG3, BCL3, C17orf75, C2CD5, CALR, CAMSAP3, CCHCR1, CD74, CHP1, CLIP3,
CLTB, CLTC, COG7, COPA, COPB2, COPZ1, COPZ2, CSE1L, CTSA, CTTN, DESI1, DNAJC15, DNAJC19, DNAJC27, E2F3, EGR2, EHD1, EIF2D, EIF4ENIF1, ERP29, FAM53A, FAM53B, FAM53C, FAM91A1, FHIP1A,
FHIP1B, FHIP2A, GCKR, GGA1, GGA2, GGA3, GPIHBP1, GPN1, GPN3, GRPEL1, GRPEL2, HDAC6, HEATR3, HERC2, HGS, HIKESHI, HOOK1, HOOK2, HOOK3, HSPA9, IFT22, IFT27, IPO11, IPO13, IPO4,
IPO5, IPO7, IPO8, IPO9, KIF13A, KPNA2, KPNA4, KPNB1, LAPTM5, LOC107984156, MAP1LC3C, MMP12, MON2, MVB12A, MVB12B, MYO6, NAPA, NAPB, NAPG, NGFR, NPAP1, NPM1, NSF, NUP107, NUP133,
NUP153, NUP155, NUP188, NUP214, NUP42, NUP50, NUP62, NUP85, NUP88, NUP93, NUP98, NUTF2, PAM16, PDCD6, PEX16, PEX19, PEX3, PEX5, PHB2, PICK1, PIK3R4, PKD1, POM121, POM121C, POM121L2,
PPP1R10, PRICKLE1, PTPN23, PTTG1IP, RAB14, RAB17, RAB18, RAB19, RAB1A, RAB1B, RAB20, RAB21, RAB22A, RAB23, RAB24, RAB28, RAB29, RAB31, RAB32, RAB35, RAB38, RAB3GAP2, RAB41, RAB43, RAB5A,
RAB5B, RAB5C, RAB6A, RAB6B, RAB6C, RAB6D, RAB7A, RAB8B, RABL2A, RABL2B, RABL3, RAN, RANBP17, RANBP3, RANBP3L, RANBP6, RIC1, ROMO1, RPAIN, RPGR, RTN2, SCFD1, SCFD2, SCG5, SEC13,
SEC23IP, SIL1, SIRT6, SLU7, SMURF1, SNAP23, SNAPIN, SNF8, SNX1, SNX13, SNX15, SNX17, SNX27, SNX31, SNX6, SNX8, SNX9, SPRN, STAM, STAM2, STAT3, STK3, STK4, STRADA, STRADB,
STX10, STX11, STX12, STX16, STX17, STX19, STX1A, STX1B, STX2, STX3, STX4, STX5, STX6, STX7, STX8, STXBP1, STXBP2, STXBP3, SYK, SYNDIG1, SYNRG, TBC1D13, TECPR2, TERT, TGFB1,
TIMM17A, TIMM17B, TIMM21, TIMM23, TIMM44, TIMM50, TLK1, TMED1, TMED10, TMED2, TMED3, TMED4, TMED5, TMED6, TMED7, TMED9, TNPO1, TNPO2, TNPO3, TPR, TRARG1, TRIM23, TSC2, TSG101, TSNARE1,
UBAP1, UNC93B1, USO1, VIPAS39, VPS25, VPS26A, VPS26B, VPS26C, VPS28, VPS33A, VPS33B, VPS35, VPS36, VPS37A, VPS37B, VPS37C, VPS37D, VPS45, WDR11, WLS, XPO1, XPO4, XPO5, XPO6, XPO7,
YWHAH

Gene list: Intracellular Protein Transport (GO:0006886)
